Gene set: MP_ABNORMAL_CIRCADIAN_TEMPERATURE_HOMEOSTASIS
Species: Mus musculus
Database: MSigDB 2026.2.Mm, Mammalian Phenotype Ontology
Description: any anomaly in the process in which an organism modulates its internal body temperature at different values with a regularity of approximately 24 hours
Exact source: MP:0011020

Members (15):
Acot13 Bsx Clock Hcrt Hrh3 Idua Lepr Mchr1 Nox3 Nr1d1 Oma1 Per2 Pou4f3 Pparg Prokr2
